Organism: Saccharomyces cerevisiae S288C
Source: Gene Ontology annotations
Aspect: biological process
Evidence codes: IGI genetic interaction

Genes annotated directly (1):
- MPP6 (Mpp6p): involved in, IGI with PRP2 PMID:18591258

GO term: nuclear mRNA surveillance of spliceosomal pre-mRNA splicing
The set of processes involved in identifying and degrading incorrectly spliced pre-mRNAs within the nucleus.
Identifier: GO:0071030
Synonyms: nuclear mRNA quality control of incorrectly spliced pre-mRNA; nuclear RNA catabolic process of incorrectly spliced pre-mRNA
Parent terms: is a nuclear mRNA surveillance
